# Arrhythmogenic Right Ventricular Dysplasia

Organism: Homo sapiens
Source: Harmonizome dataset HuGE Navigator Gene-Phenotype Associations
Set type: phenotype
Association: gene-phenotype associations by automated GWAS curation
Measurement: genetic association by text-mining

An intrinsic cardiomyopathy that is characterized by hypokinetic areas involving the free wall of the right ventricle, with fibrofatty replacement of the right ventricular myocardium, with associated arrhythmias originating in the right ventricle. (Human Disease Ontology, DOID_0050431)

Genes (17):
JUP ISL1 CTNNA3 DSG2 ACE RYR2 MYH7 PPARG DSP PLN PDP2 PKP2 LMNA DES TGFB3 DSC2 TMEM43
